Organism: Xenopus tropicalis
Source: Gene Ontology annotations
Aspect: biological process
Evidence codes: IBA biological aspect of ancestor; IEA electronic annotation; ISS sequence or structural similarity

Genes annotated directly (8):
- cblb (Cbl proto-oncogene B, E3 ubiquitin protein ligase): acts upstream of or within, ISS
- prpf19 (pre-mRNA processing factor 19): acts upstream of or within, IEA
- rnf168 (ring finger protein 168, E3 ubiquitin protein ligase): acts upstream of or within, ISS
- skp2 (S-phase kinase-associated protein 2, E3 ubiquitin protein ligase): acts upstream of or within, IEA
- traf2 (TNF receptor associated factor 2): acts upstream of or within, IEA
- traf6 (TNF receptor associated factor 6): acts upstream of or within, ISS
- ube2e3 (ubiquitin conjugating enzyme E2 E3): involved in, IBA
- ube2n (ubiquitin conjugating enzyme E2 N): involved in, IBA

GO term: protein K63-linked ubiquitination
A protein ubiquitination process in which a polymer of ubiquitin, formed by linkages between lysine residues at position 63 of the ubiquitin monomers, is added to a protein. K63-linked ubiquitination does not target the substrate protein for degradation, but is involved in several pathways, notably as a signal to promote error-free DNA postreplication repair.
Identifier: GO:0070534
Synonyms: protein K63-linked polyubiquitination
Parent terms: is a protein polyubiquitination
